calcium channel regulator activity
Sus scrofa, Gene Ontology annotations

Modulates the activity of a calcium channel.

Identifier: GO:0005246
Parent terms: is a ion channel regulator activity
Child terms with annotated genes: calcium channel inhibitor activity (5)
Aspect: molecular function
Evidence codes: IBA biological aspect of ancestor; IEA electronic annotation; ISS sequence or structural similarity

Genes annotated directly (5):
- CACNG1 (calcium voltage-gated channel auxiliary subunit gamma 1): enables, ISS; IBA
- CACNG6 (calcium voltage-gated channel auxiliary subunit gamma 6): enables, IBA; IEA
- STIM1 (stromal interaction molecule 1): enables, IEA; IBA
- STIM2 (stromal interaction molecule 2): enables, IEA; IBA
- STIMATE (STIM activating enhancer): enables, IBA; IEA

Genes annotated directly: enables, IEA (11):
- A0A4X1VA51
- ATP2A2 (ATPase sarcoplasmic/endoplasmic reticulum Ca2+ transporting 2)
- CACNG4 (calcium voltage-gated channel auxiliary subunit gamma 4)
- CACNG7 (calcium voltage-gated channel auxiliary subunit gamma 7)
- CAV3 (caveolin 3)
- FKBP1B (FKBP prolyl isomerase 1B)
- GRM2 (glutamate metabotropic receptor 2)
- GRM3 (glutamate metabotropic receptor 3)
- NRXN3 (neurexin 3)
- RASA3 (RAS p21 protein activator 3)
- TSPAN13 (tetraspanin 13)

Genes annotated directly: enables, IBA (8):
CABP4, CABP5, GEM, REM1, REM2, RRAD, STAC, STAC3

Further genes annotated to more specific terms (4):
ITPR1, MCUB, PACSIN3, TNNI3
